Organism: Homo sapiens
Source: Rat Genome Database disease ontology annotations
Evidence codes: IAGP association of genotype and phenotype

Genes annotated directly (1):
- PCDHGC4 (protocadherin gamma subfamily C, 4): IAGP from OMIM

Disease: NEURODEVELOPMENTAL DISORDER WITH POOR GROWTH AND SKELETAL ANOMALIES
This disease is an autosomal recessive disorder characterized by global developmental delay and impaired intellectual development apparent from infancy. Affected individuals have hypotonia, delayed walking, poor or absent speech, and variable skeletal anomalies.
Identifier: DOID:9003634
Synonyms: NEDGS
Parent terms: is a Neurodevelopmental Disorders; is a Musculoskeletal Abnormalities; is a Growth Disorders
